Disease: hearing loss, autosomal recessive 116
Species: Homo sapiens
Database: GenCC gene-disease validity submissions
Identifier: MONDO:0033670

Genes (1):
- CLDN9 (claudin 9): limited (unknown, Labcorp Genetics (formerly Invitae)) PMID:31175426; moderate (autosomal recessive, ClinGen) PMID:19696885 PMID:31175426
